# cellular response to L-leucine

Organism: Canis lupus familiaris
Source: Gene Ontology annotations
Aspect: biological process
Evidence codes: IBA biological aspect of ancestor; IEA electronic annotation

Any process that results in a change in state or activity of a cell (in terms of movement, secretion, enzyme production, gene expression, etc.) as a result of a L-leucine stimulus.

Genes annotated directly (2):
- SESN3 (sestrin 3): involved in, IBA; IEA
- SESN2 (sestrin 2): involved in, IBA; IEA

Genes annotated directly: involved in, IEA (7):
EP300 KLHL22 MTOR RPTOR RRAGD SESN1 UBR1

Identifier: GO:0071233
Parent terms: is a response to L-leucine; is a cellular response to amino acid stimulus; is a cellular response to nitrogen compound; is a cellular response to oxygen-containing compound
